SETMELANOTIDE
Homo sapiens, Probes & Drugs

Targets (4):
- MC3R (melanocortin 3 receptor): agonist; biochemical pActivity 8.0; cellular pActivity 8.28
- MC4R (melanocortin 4 receptor): agonist; biochemical pActivity 8.68; cellular pActivity 9.41; drug target
- MC5R (melanocortin 5 receptor): agonist; biochemical pActivity 6.37; cellular pActivity 5.73
- MC1R (melanocortin 1 receptor): agonist; biochemical pActivity 8.41; cellular pActivity 8.41
